Relations of Homo sapiens GHRL in curated interaction databases, through Pathway Commons

GHRL interacts with ACE2 (HPRD) [PMID 11815627]; AGRP (HPRD) [PMID 11196643]; BRK1 (BioGRID) [PMID 33961781]; DNAJC19 (BioGRID) [PMID 33961781]; FARSB (BioGRID) [PMID 33961781]; GHRHR (HPRD) [PMID 10461027]; GHSR (HPRD) [PMID 10604470]; GNPAT (BioGRID) [PMID 33961781]; GPD2 (BioGRID) [PMID 33961781]; HSPA5 (BioGRID) [PMID 33961781]; LEP (HPRD) [PMID 11196643]; MLNR (BioGRID/HPRD) [PMID 12606621]; NECAP2 (BioGRID) [PMID 33961781]; NPY (HPRD) [PMID 11196643]; PTGER3 (BioGRID) [PMID 18573679]; PTGIR (BioGRID) [PMID 18573679]; SIRT5 (BioGRID) [PMID 33961781]; TBXA2R (BioGRID) [PMID 18573679]; UBQLN1 (IntAct/BioGRID) [PMID 25416956]; UBQLN2 (IntAct/BioGRID) [PMID 32296183]; UTP6 (BioGRID) [PMID 33961781]; WDCP (BioGRID) [PMID 33961781].